# MAP4K6 (misshapen like kinase 1)

Organism: Homo sapiens
Source: KEA3, NetworKIN library
Content: substrates predicted by NetworKIN

Predicted substrates (18):
- ABI1 (abl interactor 1)
- CASKIN1 (CASK interacting protein 1)
- CDC20 (cell division cycle 20)
- KRT18 (keratin 18)
- MAP1B (microtubule associated protein 1B)
- MINK1 (misshapen like kinase 1)
- PKN2 (protein kinase N2)
- PKP4 (plakophilin 4)
- PRKCD (protein kinase C delta)
- RAD21 (RAD21 cohesin complex component)
- RBM7 (RNA binding motif protein 7)
- SGO2 (shugoshin 2)
- SPTBN2 (spectrin beta, non-erythrocytic 2)
- TNFAIP6 (TNF alpha induced protein 6)
- TNIK (TRAF2 and NCK interacting kinase)
- TRAF2 (TNF receptor associated factor 2)
- TUBA1B (tubulin alpha 1b)
- YWHAB (tyrosine 3-monooxygenase/tryptophan 5-monooxygenase activation protein beta)
